Astragalin
Homo sapiens, DSigDB

Evidence: PubChem bioassay activity

Targets (3):
- GSK3A (glycogen synthase kinase 3 alpha): AC50_uM 30.36 uM
- P4HB (prolyl 4-hydroxylase subunit beta): AC50_uM 19.02 uM
- GFER (growth factor, augmenter of liver regeneration)
